Organism: Homo sapiens
Source: Harmonizome dataset CTD Gene-Chemical Interactions
Set type: chemical
Association: gene-chemical associations by manual literature curation
Measurement: association by literature curation

Genes (19):
- AHR (aryl hydrocarbon receptor)
- AKT1 (AKT serine/threonine kinase 1)
- AR (androgen receptor)
- CASP3 (caspase 3)
- CASP9 (caspase 9)
- CAT (catalase)
- CCND1 (cyclin D1)
- CYP1A1 (cytochrome P450 family 1 subfamily A member 1)
- CYP1A2 (cytochrome P450 family 1 subfamily A member 2)
- CYP2B6 (cytochrome P450 family 2 subfamily B member 6)
- ESR1 (estrogen receptor 1)
- ESR2 (estrogen receptor 2)
- GSK3B (glycogen synthase kinase 3 beta)
- GSR (glutathione-disulfide reductase)
- NR3C1 (nuclear receptor subfamily 3 group C member 1)
- PGR (progesterone receptor)
- PPARG (peroxisome proliferator activated receptor gamma)
- SLCO2B1 (solute carrier organic anion transporter family member 2B1)
- THRA (thyroid hormone receptor alpha)

Set: 2,2',4,4',5-brominated diphenyl ether
Link: http://ctdbase.org/detail.go?type=chem&acc=C477694
